# GOMF_AP_3_ADAPTOR_COMPLEX_BINDING

Organism: Homo sapiens
Source: MSigDB 2026.2.Hs, GO molecular function

AP-3 adaptor complex binding

Members (22):
AANAT, ANXA2, AP3B1, AP3B2, AP3D1, AP3M1, AP3M2, AP3S1, AP3S2, BLOC1S3, BLOC1S4, BLOC1S5, BLOC1S6, HPS6, HSP90AA1, HSP90B1, PI4K2A, RAB32, RAB38, SLC30A3, SYTL4, VPS33B

Exact source: GO:0035651
